# bta-miR-378

Organism: Bos taurus
Source: miRecords validated targets

Validated targets (1):
- IFNGR1 (interferon gamma receptor 1): PMID 21655975
